GO term: epidermal growth factor receptor signaling pathway
Species: Canis lupus familiaris
Database: Gene Ontology annotations
Description: The series of molecular signals initiated by binding of a ligand to the tyrosine kinase receptor EGFR (ERBB1) on the surface of a cell. The pathway ends with regulation of a downstream cellular process, e.g. transcription.
Identifier: GO:0007173
Synonyms: EGF receptor signaling pathway; EGF receptor signalling pathway; EGFR signaling pathway; epidermal growth factor receptor signalling pathway; ERBB1 signaling pathway; receptor tyrosine-protein kinase erbB-1 signaling pathway
Parent terms: is a ERBB signaling pathway
Child terms with annotated genes: ERBB2-EGFR signaling pathway (4)
Aspect: biological process
Evidence codes: IBA biological aspect of ancestor; IEA electronic annotation; ISS sequence or structural similarity

Genes annotated directly (1):
- SOX9 (SRY-box transcription factor 9): involved in, ISS

Genes annotated directly: involved in, IEA (21):
- ADRA2A (adrenoceptor alpha 2A)
- ADRA2B (adrenoceptor alpha 2B)
- AREG (amphiregulin)
- BRAF (B-Raf proto-oncogene, serine/threonine kinase)
- BTC (betacellulin)
- CTNNB1 (catenin beta 1)
- DGKQ (diacylglycerol kinase theta)
- EPGN (epithelial mitogen)
- HDAC6 (histone deacetylase 6)
- IQGAP1 (IQ motif containing GTPase activating protein 1)
- MAPK1 (mitogen-activated protein kinase 1)
- NPR2 (natriuretic peptide receptor 2)
- PDPK1 (3-phosphoinositide dependent protein kinase 1)
- PIGR (polymeric immunoglobulin receptor)
- PLCG1 (phospholipase C gamma 1)
- PRICKLE1 (prickle planar cell polarity protein 1)
- SHC1 (SHC adaptor protein 1)
- SOCS5 (suppressor of cytokine signaling 5)
- SOS1 (SOS Ras/Rac guanine nucleotide exchange factor 1)
- TGFA (transforming growth factor alpha)
- VIL1 (villin 1)

Genes annotated directly: involved in, IBA (5):
ABL1 ERBB2 ERBB3 ERBB4 PTK2B

Genes annotated directly: involved in, IBA; IEA (6):
HBEGF SACK1A EGFR EREG GAREM1 EGF
